GO term: regulation of cytokine production
Species: Xenopus laevis
Database: Gene Ontology annotations
Description: Any process that modulates the frequency, rate, or extent of production of a cytokine.
Identifier: GO:0001817
Synonyms: regulation of cytokine anabolism; regulation of cytokine biosynthesis; regulation of cytokine formation; regulation of cytokine synthesis
Parent terms: is a regulation of gene expression; is a regulation of multicellular organismal process
Regulates: regulates cytokine production
Child terms with annotated genes: negative regulation of cytokine production (16); positive regulation of cytokine production (17); regulation of vascular endothelial growth factor production (2); regulation of type I interferon production (9); regulation of chemokine production (1); regulation of interleukin-1 production (9); regulation of interleukin-2 production (1); regulation of interleukin-6 production (1); regulation of tumor necrosis factor superfamily cytokine production (3)
Aspect: biological process
Evidence codes: IEA electronic annotation

Genes annotated directly: acts upstream of or within, IEA (8):
- il10.L (interleukin 10 L homeolog)
- il10.S (interleukin 10 S homeolog)
- otud5.L (OTU deubiquitinase 5 L homeolog)
- otud5.S (OTU deubiquitinase 5 S homeolog)
- traf3.L (TNF receptor associated factor 3 L homeolog)
- traf3.S (TNF receptor associated factor 3 S homeolog)
- zfpm1.L (zinc finger protein, FOG family member 1 L homeolog)
- zfpm1.S (zinc finger protein, FOG family member 1 S homeolog)

Further genes annotated to more specific terms (33):
- p2rx7.L (purinergic receptor P2X, ligand gated ion channel, 7 L homeolog)
- axl.S (AXL receptor tyrosine kinase S homeolog)
- gltpd2.L (glycolipid transfer protein domain containing 2 L homeolog)
- scamp5.2.S (secretory carrier membrane protein 5 gene 2 S homeolog)
- casp1.S (caspase 1 S homeolog)
- ripk2.L (receptor interacting serine/threonine kinase 2 L homeolog)
- ripk2.S (receptor interacting serine/threonine kinase 2 S homeolog)
- tbk1.L (TANK binding kinase 1 L homeolog)
- ikbke.L (inhibitor of nuclear factor kappa B kinase subunit epsilon L homeolog)
- frmd8.L (FERM domain containing 8 L homeolog)
- vsig4.L (V-set and immunoglobulin domain containing 4 L homeolog)
- sars1.L (seryl-tRNA synthetase 1 L homeolog)
- ppp1r11.L (protein phosphatase 1 regulatory inhibitor subunit 11 L homeolog)
- fxr1.S (FMR1 autosomal homolog 1 S homeolog)
- panx1.L (pannexin 1 L homeolog)
- sars1.S (seryl-tRNA synthetase 1 S homeolog)
- batf.L (basic leucine zipper transcription factor, ATF-like L homeolog)
- axl.L (AXL receptor tyrosine kinase L homeolog)
- ctps1.S (CTP synthase 1 S homeolog)
- ctps1.L (CTP synthase 1 L homeolog)
- gltpd2.S (glycolipid transfer protein domain containing 2 S homeolog)
- panx2.L (pannexin 2 L homeolog)
- scamp5.2.L (secretory carrier membrane protein 5 gene 2 L homeolog)
- cptp.L (ceramide-1-phosphate transfer protein L homeolog)
- tlr3.L (toll like receptor 3 L homeolog)
- lgr4.S (leucine-rich repeat containing G protein-coupled receptor 4 S homeolog)
- gpatch3.L (G-patch domain containing 3 L homeolog)
- gapdh.S (glyceraldehyde-3-phosphate dehydrogenase S homeolog)
- jak2.L (Janus kinase 2 (a protein tyrosine kinase) L homeolog)
- panx2.S (pannexin 2 S homeolog)
- fxr1.L (FMR1 autosomal homolog 1 L homeolog)
- n4bp1.L (nedd4 binding protein 1 L homeolog)
- casp1.L (caspase 1 L homeolog)
